ROXINDOLE
Homo sapiens, Harmonizome dataset DGIdb Drug Targets 2026

A ring assembly that has formula C23H26N2O. (Chemical Entities of Biological Interest Ontology, CHEBI_48558)

Link: https://dgidb.org/results?searchType=drug&searchTerms=ROXINDOLE
Set type: drug
Association: protein-drug associations by data aggregation and curation
Measurement: association by data aggregation

Genes (14):
- DRD4 (dopamine receptor D4)
- ADRA2B (adrenoceptor alpha 2B)
- HTR1D (5-hydroxytryptamine receptor 1D)
- HTR1B (5-hydroxytryptamine receptor 1B)
- DRD2 (dopamine receptor D2)
- DRD3 (dopamine receptor D3)
- HTR2B (5-hydroxytryptamine receptor 2B)
- ADRA2C (adrenoceptor alpha 2C)
- ADRA1A (adrenoceptor alpha 1A)
- HTR2C (5-hydroxytryptamine receptor 2C)
- HTR1A (5-hydroxytryptamine receptor 1A)
- HTR2A (5-hydroxytryptamine receptor 2A)
- CYP1A2 (cytochrome P450 family 1 subfamily A member 2)
- CYP3A4 (cytochrome P450 family 3 subfamily A member 4)
